# TIOSPIRONE

Organism: Homo sapiens
Source: DSigDB
Evidence: PubChem bioassay activity

Targets (3):
- HTR1A (5-hydroxytryptamine receptor 1A)
- HTR2C (5-hydroxytryptamine receptor 2C)
- HTR6 (5-hydroxytryptamine receptor 6)
